dol-P-Man:Man(5)GlcNAc(2)-PP-Dol alpha-1,3-mannosyltransferase activity
Bos taurus, Gene Ontology annotations

Catalysis of the reaction: an alpha-D-Man-(1->2)-alpha-D-Man-(1->2)-alpha-D-Man-(1->3)-[alpha-D-Man-(1->6)]-beta-D-Man-(1->4)-beta-D-GlcNAc-(1->4)-alpha-D-GlcNAc-diphospho-di-trans,poly-cis-dolichol + a di-trans,poly-cis-dolichyl beta-D-mannosyl phosphate = an alpha-D-Man-(1->2)-alpha-D-Man-(1->2)-alpha-D-Man-(1->3)-[alpha-D-Man-(1->3)-alpha-D-Man-(1->6)]-beta-D-Man-(1->4)-beta-D-GlcNAc-(1->4)-alpha-D-GlcNAc-diphospho-di-trans,poly-cis-dolichol + a di-trans,poly-cis-dolichyl phosphate + H+.

Identifier: GO:0052925
Parent terms: is a alpha-1,3-mannosyltransferase activity; is a GlcNAc(2)-PP-Dol mannosyltransferase activity
Aspect: molecular function
Evidence codes: IBA biological aspect of ancestor; IEA electronic annotation

Genes annotated directly (1):
- ALG3 (ALG3 alpha-1,3- mannosyltransferase): enables, IEA; IBA
